Organism: Macaca mulatta
Source: Gene Ontology annotations
Aspect: biological process
Further genes annotated only to more specific terms: 1412
Evidence codes: IEA electronic annotation

Genes annotated directly: involved in, IEA (10):
- DDX54 (DEAD-box helicase 54)
- NCBP1 (nuclear cap binding protein subunit 1)
- PARN (poly(A)-specific ribonuclease)
- REXO2 (RNA exonuclease 2)
- RNASEH2A (ribonuclease H2 subunit A)
- TOE1 (target of EGR1, exonuclease)
- TSN (translin)
- WDR74 (WD repeat domain 74)
- XRN1 (5'-3' exoribonuclease 1)
- XRN2 (5'-3' exoribonuclease 2)

GO term: RNA metabolic process
The cellular chemical reactions and pathways involving RNA, ribonucleic acid, one of the two main type of nucleic acid, consisting of a long, unbranched macromolecule formed from ribonucleotides joined in 3',5'-phosphodiester linkage.
Identifier: GO:0016070
Synonyms: RNA metabolism
Parent terms: is a nucleic acid metabolic process
Child terms with annotated genes: RNA exon ligation (3); mitochondrial RNA metabolic process (45); tRNA metabolic process (177); RNA catabolic process (172); RNA modification (149); miRNA metabolic process (12); mRNA metabolic process (483); rRNA metabolic process (225); snRNA metabolic process (51); sno(s)RNA metabolic process (12); RNA biosynthetic process (1272); RNA repair (1); antisense RNA metabolic process (1); RNA decapping (11)
